Organism: Mus musculus
Source: MSigDB 2026.2.Mm, Mammalian Phenotype Ontology

Members (7):
Cxcl13, Mtor, Myo1g, Cd22, Ccr7, Ccr6, Gmfg

Gene list: MP_IMPAIRED_B_CELL_MIGRATION
impaired ability of B cells to move within or between different tissues and organs of the body
Exact source: MP:0014472
